Organism: Saccharomyces cerevisiae S288C
Source: Gene Ontology annotations
Aspect: molecular function
Evidence codes: IBA biological aspect of ancestor; IDA direct assay; IEA electronic annotation

Genes annotated directly (1):
- ISC1: enables, IDA PMID:11006294; IBA; IEA

GO term: inositol phosphosphingolipid phospholipase activity
Catalysis of the reaction: inositol phosphosphingolipid + H2O = sphingolipid + phosphorylinositol.
Identifier: GO:0052712
Parent terms: is a sphingophospholipase activity
